microtubule associated complex
Caenorhabditis elegans, Gene Ontology annotations

Any multimeric complex connected to a microtubule.

Identifier: GO:0005875
Parent terms: is a protein-containing complex; part of microtubule cytoskeleton
Child terms with annotated genes: dynactin complex (11); kinesin complex (19); katanin complex (4); dynein complex (18); chromosome passenger complex (5)
Aspect: cellular component
Evidence codes: IBA biological aspect of ancestor; IEA electronic annotation; NAS non-traceable author statement

Genes annotated directly (6):
- dlc-2 (putative dynein light chain 2, cytoplasmic): part of, IEA
- lis-1 (Lissencephaly-1 homolog): part of, NAS PMID:20005871; IEA
- egal-1 (Egalitarian protein homolog): part of, NAS PMID:20005871
- bicd-1 (Protein bicaudal D homolog): part of, NAS PMID:20005871
- dlc-1 (Dynein light chain 1, cytoplasmic): part of, NAS PMID:20005871; IEA
- nud-2 (Protein nud-2): part of, NAS PMID:20005871

Genes annotated directly: part of, IBA (4):
- dnc-1 (Dynactin subunit 1;Dynein associated protein domain-containing protein)
- maph-1.1 (Microtubule-associated protein homolog maph-1.1)
- maph-1.2 (Microtubule-associated protein futsch)
- maph-1.3 (Microtubule-associated protein futsch)

Further genes annotated to more specific terms (52):
air-1, air-2, arp-1, arp-11, bir-1, bir-2, cap-1, cap-2, che-3, csc-1, dhc-1, dhc-3, dlc-3, dlc-4, dlc-5, dlc-6, dli-1, dnc-2, dnc-3, dnc-4, dnc-5, dnc-6, dyci-1, dylt-1, dylt-2,
dylt-3, dyrb-1, F42C5.9, F47G4.4, F47G4.5, kap-1, kca-1, klc-1, klc-2, klp-11, klp-12, klp-13, klp-15, klp-18, klp-19, klp-20, klp-4, klp-6, klp-7, mei-1, mei-2, osm-3, unc-104, unc-116, wdr-60,
xbx-1, zen-4
